Gene list: sox5
Species: Homo sapiens
Database: Harmonizome dataset GeneRIF Biological Term Annotations
Description: SRY (sex determining region Y)-box 5. This gene encodes a member of the SOX (SRY-related HMG-box) family of transcription factors involved in the regulation of embryonic development and in the determination of the cell fate. The encoded protein may act as a transcriptional regulator after forming a protein complex with other proteins. The encoded protein may play a role in chondrogenesis. A pseudogene of this gene is located on chromosome 8. Multiple transcript variants encoding distinct isoforms have been identified for this gene. [provided by RefSeq, Jul 2008] (NCBI Entrez Gene Database, 6660)
Set type: biological term
Association: gene-biological term associations from literature-supported statements describing functions of genes
Measurement: association by literature curation

Genes (12):
- SNAI2 (snail family transcriptional repressor 2)
- SOX9 (SRY-box transcription factor 9)
- SOX6 (SRY-box transcription factor 6)
- SHOX (SHOX homeobox)
- ETNK1 (ethanolamine kinase 1)
- SOX5 (SRY-box transcription factor 5)
- TWIST1 (twist family bHLH transcription factor 1)
- CDKN2A (cyclin dependent kinase inhibitor 2A)
- PDGFB (platelet derived growth factor subunit B)
- P2RY8 (P2Y receptor family member 8)
- CATSPER1 (cation channel sperm associated 1)
- MIR194-1 (microRNA 194-1)
